# negative regulation of B cell receptor signaling pathway (GO:0050859)

Organism: Homo sapiens
Source: miEAA, GO Annotations mature

microRNAs (1):
hsa-miR-34a-5p
